microRNA set: positive regulation of leukocyte cell-cell adhesion (GO:1903039)
Species: Homo sapiens
Database: miEAA, GO Annotations indirect mature

microRNAs (64):
- hsa-miR-1207-5p
- hsa-miR-1229-3p
- hsa-miR-124-3p
- hsa-miR-1324
- hsa-miR-1343-5p
- hsa-miR-17-5p
- hsa-miR-185-3p
- hsa-miR-3126-5p
- hsa-miR-3150a-3p
- hsa-miR-3151-5p
- hsa-miR-3166
- hsa-miR-3175
- hsa-miR-320a-3p
- hsa-miR-320b
- hsa-miR-320c
- hsa-miR-320d
- hsa-miR-335-5p
- hsa-miR-3714
- hsa-miR-4253
- hsa-miR-4278
- hsa-miR-4283
- hsa-miR-4429
- hsa-miR-4456
- hsa-miR-4468
- hsa-miR-4489
- hsa-miR-4492
- hsa-miR-4498
- hsa-miR-4505
- hsa-miR-4651
- hsa-miR-4667-5p
- hsa-miR-4700-5p
- hsa-miR-4731-5p
- hsa-miR-4761-3p
- hsa-miR-4763-3p
- hsa-miR-5001-5p
- hsa-miR-541-3p
- hsa-miR-5787
- hsa-miR-605-3p
- hsa-miR-608
- hsa-miR-6132
- hsa-miR-654-5p
- hsa-miR-6756-5p
- hsa-miR-6763-5p
- hsa-miR-6766-5p
- hsa-miR-6769a-5p
- hsa-miR-6769b-5p
- hsa-miR-6782-5p
- hsa-miR-6789-5p
- hsa-miR-6808-5p
- hsa-miR-6824-5p
- hsa-miR-6825-5p
- hsa-miR-6836-5p
- hsa-miR-6862-5p
- hsa-miR-6873-5p
- hsa-miR-6875-5p
- hsa-miR-6893-5p
- hsa-miR-762
- hsa-miR-7845-5p
- hsa-miR-8089
- hsa-miR-9-3p
- hsa-miR-92a-2-5p
- hsa-miR-92b-3p
- hsa-miR-939-5p
- hsa-miR-940
